# interchromatin granule (GO:0035061)

Organism: Mus musculus
Source: miEAA, GO Annotations indirect mature

microRNAs (3):
- mmu-miR-340-5p
- mmu-miR-301b-3p
- mmu-miR-297a-5p
